Organism: Rattus norvegicus
Source: miEAA, miRBase Chromosomes mature

microRNAs (31):
rno-let-7a-1-3p, rno-let-7a-5p, rno-let-7d-3p, rno-let-7d-5p, rno-let-7f-1-3p, rno-let-7f-5p, rno-miR-1896, rno-miR-23b-3p, rno-miR-23b-5p, rno-miR-24-1-5p, rno-miR-24-3p, rno-miR-27b-3p, rno-miR-27b-5p, rno-miR-3074, rno-miR-3542, rno-miR-3566, rno-miR-3596b, rno-miR-3596d, rno-miR-466b-2-3p, rno-miR-466b-3p, rno-miR-466b-4-3p, rno-miR-466b-5p, rno-miR-466c-3p, rno-miR-466c-5p, rno-miR-511-3p,
rno-miR-511-5p, rno-miR-6319, rno-miR-7a-1-3p, rno-miR-7a-5p, rno-miR-874-3p, rno-miR-874-5p

microRNA set: Chromosome 17
